Organism: Macaca mulatta
Source: Gene Ontology annotations
Aspect: cellular component
Evidence codes: IBA biological aspect of ancestor; IEA electronic annotation

Genes annotated directly (2):
- POT1 (protection of telomeres 1): part of, IBA; IEA
- TERF1 (telomeric repeat binding factor 1): part of, IBA; IEA

Genes annotated directly: part of, IEA (4):
ACD, TERF2, TERF2IP, TINF2

Further genes annotated to more specific terms (5):
TEN1, STN1, CDK3, TERB1, CTC1

GO term: nuclear telomere cap complex
A complex of DNA and protein located at the end of a linear chromosome in the nucleus that protects and stabilizes a linear chromosome.
Identifier: GO:0000783
Parent terms: is a telomere cap complex; is a nuclear protein-containing complex
Child terms with annotated genes: shelterin complex (7); CST complex (4)
